Organism: Homo sapiens
Source: Harmonizome dataset PFOCR Pathway Figure Associations 2024
Set type: pathway
Association: protein-pathway associations extracted from figures in published literature
Measurement: association by literature curation

Genes (14):
- FBXW7 (F-box and WD repeat domain containing 7)
- GRK2 (G protein-coupled receptor kinase 2)
- KIF7 (kinesin family member 7)
- LATS1 (large tumor suppressor kinase 1)
- MOB1A (MOB kinase activator 1A)
- MST1 (macrophage stimulating 1)
- PTCH1 (patched 1)
- SAV1 (salvador family WW domain containing protein 1)
- SMO (smoothened, frizzled class receptor)
- SUFU (SUFU negative regulator of hedgehog signaling)
- TEAD1 (TEA domain transcription factor 1)
- TEAD2 (TEA domain transcription factor 2)
- TEAD3 (TEA domain transcription factor 3)
- TEAD4 (TEA domain transcription factor 4)

Gene list: PMC11357158__F3
Hippo and Hedgehog pathways mediated by identified ncRNAs (Pathway Figure Optical Character Recognition, )
Study: PMC11357158
Link: https://pfocr.wikipathways.org/figures/PMC11357158__F3.html
